Organism: Homo sapiens
Source: Harmonizome dataset HPO Gene-Disease Associations
Set type: phenotype
Association: gene-phenotype associations by mapping disease genes to disease phenotypes
Measurement: association by data aggregation

Genes (14):
LYRM7 WDR62 PSEN1 FA2H IFIH1 ALS2 PSAP GSS L2HGDH KCNQ2 STAMBP PAFAH1B1 EARS2 MOCS1

Gene list: spastic tetraparesis
Spastic weakness affecting all four limbs. (Human Phenotype Ontology, HP_0001285)
Link: http://compbio.charite.de/hpoweb/showterm?id=HP:0001285
